Organism: Homo sapiens
Source: Enrichr library Rummagene kinases
Set type: gene sets mined from supplementary tables of open-access papers
Resource: https://rummagene.com/

Genes (1954):
REEP6, PTF1A, PPFIBP2, PROCA1, COL19A1, GCDH, PYGO1, SLC35F1, CD160, ASB4, FAM90A15, MFAP1, CACNA1A, SENP8, FGF8, SLC8A3, NKX2-4, FLNC, PRDM14, NEK7, PCDHGA9, JSRP1, HOXC11, CPLX1, CNGA3,
IGFBP2, FAM110B, CYP2D6, LMO1, NETO1, KDR, YOD1, IRF4, KCNK9, DDX4, TH, CGB2, UBOX5, PCDHGB8P, CREB5, AVP, SORCS1, PRTN3, ZNF735, GRP, PDGFRA, PCDHA2, RYR2, FAM90A2P, PNMA8B,
APOA5, COPS9, CFAP61, GPR12, ITGA8, NSG1, IGSF9B, IFT52, FBXL15, PGAM2, ADARB2, BMF, SYT11, EN1, USF1, POU3F1, TPM4, EBF2, RBM46, TMEM121B, CTIF, PDE1C, TPSG1, OLFM2, EP400,
POMC, SDHAF4, PCDH8, IRF5, CNNM1, GML, JPH3, KNDC1, FBN2, SEMA6B, KCNA3, CNPY1, NRG2, PCDHGA10, FBXO21, SOX5, APBB2, GZMM, SOX18, ESRRG, INSRR, BBLN, DPP10, ALPK3, PER2,
C2CD4A, GCM2, ZNF536, NKX2-2, BHLHE23, EGFL7, PSD, EVC, GPR162, BCCIP, TCERG1L, STK32B, DGKQ, TRHDE, GUCY2D, CHRM2, FAM90A13, PRKCZ, RASGRP2, VWA5B2, LMX1B, MAEL, RXRB, PLEKHA3, IFNL3,
ASTN1, HAS1, DUSP26, GPM6A, SLC22A16, TLL1, SLC18A3, TF, TBX15, SLC67A1, KCNH5, KIF5A, LHX9, TARS3, DPY19L2, SORCS3, PCDH7, ATP4B, PAQR8, FAM43A, PTPRN2, NEUROD2, TCAP, ADAMTS2, ASIC2,
HTR1B, AGTR1, MINDY4, BARHL1, CBR4, SLC37A4, RAB40A, AXIN2, VAX2, SIGIRR, PCDHGC5, GJD3, TBX21, CCNA1, FIGN, OPCML, SLC6A19, CACNA1H, NALF1, GIPC2, ULBP2, WT1, COL20A1, PNKD, EIF3G,
GCOM1, NFATC1, MYT1, PHACTR3, MAL, B4GALNT1, RPS6KL1, WBP2NL, AMZ1, TRPA1, CGB7, ZIC1, PRIMA1, NPY, CRTAC1, CDK2AP2, UFSP1, PABPC4, CRMP1, ANKRD34C, DRAXIN, CPLX2, CALCR, SOX11, AKAP12,
PCDHB4, INSC, SAXO2, KLHL36, BNC1, NLRC3, HOXA7, NKX2-3, ZNF469, MGARP, CRHBP, GSTM2, NTM, LSM12, BOLL, FAM43B, FSCN2, KLHL30, RAB40B, DNAJB2, NR2E3, NKAPL, BTBD2, IRX6, EPHB1,
TTC9B, PDRG1, SOST, EHMT2, VEGFC, GFAP, FKBP7, B3GLCT, ADAMTS7, KCNC1, NOTCH4, PTGER3, OR4D1, TASOR, FBXL7, SH2B2, NKAIN4, TMEM204, PAX3, NRBF2, DOHH, LFNG, HERC6, DBX1, CACNG8,
CLEC14A, VSTM2A, TTBK1, SYNE1, RPS18, COL23A1, PAPOLB, FMN2, GRAMD4, CNTNAP2, CYP11A1, WDR17, RBFOX1, MFRP, CRLF1, LTN1, KCNIP4, WDR76, ASIC4, PPM1A, BRSK2, GPR149, SNAP25, FOXI3, VEPH1,
MGAT5B, PCDHGB4, SSBP3, TAFA2, LY6G6C, ZBTB11, PAQR9, CYB561, CCKBR, KHDC1, KIF1A, SH3BP5, MEFV, LONRF2, NEU4, STAU2, SMYD5, NEFH, CDH24, ACTL9, RETN, NGF, ZFR2, ADGRD1, RFC4,
ADAMTS5, GCSH, GAD2, MST1R, GASK1A, CERS4, L1TD1, PLXNB2, TMEM216, ATP1B2, WNT3A, GLIS2, ADORA2A, PCDHA11, FURIN, EGR3, PCDHGA1, FRMD4A, TNFRSF18, PERM1, SPI1, LRFN4, PHLDB1, HTR7, CHGA,
LYPD4, MSANTD1, LRRC61, AKR1B1, PDE6B, CHST12, NMNAT2, FOXR1, LRR1, SLC6A2, EMB, FAM90A20, TMTC1, MICU3, CR1, CDH8, DPYS, TSPAN4, RIMS4, APOA1, GSE1, ADAMTS17, DDRGK1, TNFAIP8, PARP4,
HCN4, FNDC1, MAFB, GUCY1A1, HCK, NUDT14, CHMP4C, MTMR7, RNF220, PPP2R2C, STOX2, HDGFL3, KIF7, TRPC6, CDKN2C, BMAL1, RTP2, SPATA21, NXN, HDAC3, GPR158, BAX, CGB8, GALR2, PEG3,
IGF2R, WNT3, FAM90A8, RASSF2, FAM219A, DLX3, WSCD2, ESRRA, TRIM71, ARHGAP20, TMEM215, ERBB4, JTB, ZSCAN18, ALPI, RTP1, HHIPL1, SLFN12, TSC2, ALDH1A3, FAM90A16, PRKCA, SLC68A1, SLC38A3, GRHL3,
DGKG, PNPLA5, LMF1, UQCC4, ADAM8, SORCS2, RGS7BP, RBM17, UNCX, PHPT1, GALE, LCN8, GLRA3, EGFLAM, HOXA2, COL4A2, TMBIM1, SELENOV, ADAMTS8, MED9, SLC6A5, MEIS3, STAC2, ELOVL2, CYP2D7,
AARS2, BANP, RASGRF1, PCDHGC4, NEUROG3, DENND1B, SLC1A7, RORA, NPR3, CYP26C1, METTL25B, GRIN2A, NKX3-2, OCA2, GLB1L3, CCDC74A, ZGPAT, ACSF3, FAM90A14, PPP2CB, CLDN5, ANGPT2, TMEM233, PTH2R, ZDBF2,
TUBA4A, RGMA, GPRC5B, SLC45A1, EFCAB10, ADAMTSL4, SLIT1, ZYG11A, NXPH1, SPTBN4, TP73, RAB34, CLIC6, ZNF365, RSPH14, SYT15, CALCA, SLC25A20, CPNE5, NME1-NME2, OPLAH, GPR25, AMH, GLRA1, MORF4L1,
TSHZ3, TIMP2, FOXS1, KCNA1, MOSPD3, MYH10, AGRP, TMEM130, HAPLN4, MZF1, PCDHGA12, GPR75, AFMID, AK5, SYN3, MRGPRG, DYDC1, PDE8B, DOK6, ALPP, OLIG1, GALNTL6, RNF32, GNAL, ANO7,
MIPEP, ZFP64, PCDHGA5, AUTS2, RYR3, HLA-DOA, RPS2, FAM90A12, GABRD, ZNF521, ADCYAP1R1, SLIT2, MCC, FSTL4, CLEC4G, NXNL1, FASTKD5, PRDM12, CAMK2B, SYT3, SATB2, TRIM17, ANP32B, BTBD17, ADAMTSL3,
TLX2, DRD5, TTYH3, JAM2, CELF6, KDM2B, TRIM27, HCRTR2, WASF3, CLEC11A, DIP2C, HRH3, C3, FAM20B, KCNT2, TMEM125, TBX18, ZIC4, FLI1, PCDHA9, CRTC1, SYT9, ACTA1, CR1L, KCNK7,
E2F6, LCN10, PITX3, YY1AP1, FADS2, SIX3, PTGIS, SMIM11, IFNL1, PLPP2, PTGFR, FREM2, WHRN, PCDHA5, ZNF385B, RXFP3, PUS3, GPR45, UPF2, PRDM13, G6PC3, HLA-DQB2, VCAN, MEGF10, MFAP2,
ARHGAP22, TNXA, OTX2, TRPM5, ZNF710, AHCYL1, FABP5, ADCYAP1, GRM7, NEFM, PHACTR1, VSTM2B, CHRM4, PABPN1L, CADM2, TMEM242, HEBP1, PEX5L, CNP, TNFRSF4, CEND1, ATP1B1, GSG1L, CLDN10, ALX4,
GRM6, LTB, PLEC, KCNA2, CTNNBIP1, PAX6, ALK, P2RX5, TVP23A, FXYD6, TK1, ITGBL1, NHP2, MRC2, NPAS4, PNMT, ELOA, LHX2, RAB40AL, PRLHR, RPS15, TRIM72, CRNKL1, FAM184B, TCF21,
SLC30A10, ESRRB, GGTLC1, GSC2, EBF1, SPOCK1, DDX25, KLHL1, NRTN, RAB37, FAM193B, PIGW, LRFN1, AKR7L, KIF16B, EIF2AK4, MMEL1, PCDHA8, TEX264, ARHGEF16, VSX1, KCNF1, CNTN1, HS3ST2, CYP8B1,
FOXC2, MEI1, DCC, NR2E1, POLD3, PRMT8, CDCA5, CRIP2, SGPP2, FIGLA, FHIT, RBP3, PDLIM4, GDE1, PLPPR5, RYR1, RPH3AL, CKLF, FZD10, MMP9, KCNK12, PDK1, NRG1, CYP1B1, PAXBP1,
ARID3A, DXO, PLEKHN1, INSYN2A, CRH, CARD14, POLR2L, TNNT3, TLX1, QTGAL, SPEM1, VAT1L, LAMP5, GSTM5, FAM163A, BHLHE22, COL11A2, DPPA5, KATNAL2, OPRD1, ZNF641, F10, LIF, JAM3, NKX2-1,
ALX1, DRD1, C1QL1, GSTM1, NPR1, EBF3, ZNF454, FAM90A27P, PCDHGB6, IGFN1, ZNF506, PCDHGB2, NPY2R, RBPMS2, BAHCC1, GPX7, GPC6, PCDHGB7, PCDH10, HSD17B8, EPHA7, CCDC169, CRHR1, ASCL1, LRRC3B,
PDE4D, ONECUT3, TRPV3, KPRP, COL6A2, TMEM108, ZDHHC14, TMEM95, ALOXE3, ARHGAP27, LRRN2, BCAR1, HOXB8, SLC27A6, RBM5, NODAL, ZNF429, MAPT, NKX6-1, ERBB2, ARSI, PCDHGA3, OLIG2, NKX2-5, KRT28,
NMBR, SPAG6, PTPRM, ZNF511, INS, CEP55, TRIM26, NALCN, C1QC, CNMD, TUFT1, ZFHX4, NOX4, CDH15, SLC16A6, NHLH1, PCDHGA8, BCL7C, NPTX1, KIAA1671, LRBA, BAIAP2, ATF6B, IRS2, GSTO2,
FOXL1, C1QTNF9B, MTARC1, ZC3H4, ELK3, CACNA1E, IGFBP1, SVEP1, SACK1C, RIMS2, CCDC154, FERD3L, SREBF1, ODAD1, PHAX, IGFBP3, NHLRC1, STAC, PXDN, MIA, LDHA, TVP23B, ARHGEF4, GRIA4, CRYGN,
NSFL1C, GJD2, SNX32, PROKR1, SRD5A2, UNK, HIC1, FAM90A26, TM6SF1, TMEM169, PGAP3, SLC43A2, KCNT1, HEPACAM, COL24A1, CCDC42, DAB1, GABBR2, SLC22A17, OLIG3, HLA-DQB1, MCRIP1, TBR1, RASGEF1C, CD34,
RPAP1, TMC6, ING5, NPBWR1, C1QTNF4, PPP1R16B, RFX4, NTRK3, VIPR2, ZNF486, NOL4, SLC24A4, ANXA4, CELF1, PTBP1, ODAD2, COL25A1, COMMD5, GPR88, UNC79, OTP, IFNL2, TRH, BEND5, GNAZ,
FAM90A17, BCAN, MUCL3, SYT15B, HECW1, HSPA12B, TBXT, SEC13, FAM90A23, CADM3, RIPPLY2, MYBPC3, GRWD1, GRM2, CILP2, TRPM6, HOMER1, TRIM67, VSTM4, GALNT18, RPL17, EPHA5, PCDHA6, PAX2, UCHL1,
CYP26A1, NGB, KRT18, LY6H, SEMA5B, ST6GALNAC5, CHD5, UNC5D, FAM90A18, POU3F2, CXCL2, MAD1L1, TNFRSF25, DLK1, SLC29A4, GPR4, KCNA4, MKX, PEG10, MAPK15, ODAD4, TCP11, DGKA, FGF4, GATA5,
PPP1CC, COL5A1, GSX1, RFLNB, ATP8A2, PRPF3, LAMA1, KAZALD1, MYOD1, DMRTA2, TSTD1, PCDHGA11, ZFP82, SHANK1, EIF2B1, RLF, APLP1, SFRP1, ZFAND2B, CDH2, MEST, EHD3, SLC13A3, HELT, FAM135B,
ARL5C, WSB1, FAM90A22, PHF14, SNTG2, TBL3, MPPED1, APC, CALML5, THY1, TRAPPC12, PDE4A, EPHB6, TWIST1, MCAM, PITX1, FAM131B, TACR3, SLC6A17, PRSS27, SYT16, SYT7, PDCD1, MAB21L2, GNAO1,
KLK10, LIFR, MIER1, TBCA, DOK5, CHODL, TRIM9, FAM90A5, GGT2P, NIBAN1, TMEFF2, COASY, LIN28A, CACNG3, SRRM4, ENPP7, SLC7A14, BTG4, EN2, NR5A2, PHOX2A, BDNF, ROBO1, IQUB, GRIK2,
MACROH2A1, IRX2, EXOC1, GFRA4, CCDC81, DNAI4, CAMTA1, CRYGD, EVX2, EYA4, TOR1AIP2, SYNDIG1L, RFTN1, HK3, MRPL4, SGCZ, GALNT14, ADD2, COX6A2, AMOTL1, PALM, RNH1, EVC2, ONECUT1, UNC5C,
ZNF804A, CBFA2T3, CFAP100, IMMT, EIF3F, ESS2, CYP2E1, UBE2H, DDI1, FZD2, SNAP91, SCUBE3, KCNN3, RIMS3, CNRIP1, MAMSTR, DAP3, SLITRK1, NDUFAF1, ADCY9, SSTR4, AKAP8L, IQCC, GDF1, QRFPR,
FGF12, CPT1B, GLI3, COL7A1, NYAP2, ADAMTS13, TUSC3, GRID1, TTYH1, AGBL4, PCDHA1, CFAP43, CHPF, PLEKHG5, FREM3, FKBP2, GRIN3A, CCDC40, COL4A1, TMOD3, HBZ, PLAAT5, GRIK3, SLC2A5, RAX,
RAMP3, ATP8B2, FAT4, CCDC13, PKP1, ABCF1, BARX1, FCMR, CACNA2D3, PAX1, VSX2, PCDHA13, IL12B, SERTAD4, APOA4, DOCK2, COL1A1, ABHD15, GDNF, GPSM3, LIMD2, GUCY1B1, LDLRAD2, GYPC, PECR,
ST8SIA4, SLFN11, SLC32A1, RSPO2, RESP18, NRXN1, TTLL8, CD1D, TP53I13, TCF7, SPART, HPSE2, PTK2B, SLC8A1, NIFK, PYROXD1, KCNAB2, VAMP1, GALNT9, SAMD11, DNAI1, CDK5R2, KHDC1L, FLRT2, CDH13,
FEZF2, WRAP73, GGN, L3MBTL1, FCRLB, CXCL3, CATSPERT, MCF2L, DHH, APBB1IP, PDGFD, ST8SIA3, LYN, RERG, RAD18, C1QTNF9, SALL1, POU4F3, FGF5, EVI5L, FAM20C, DNAH17, TAS1R3, SYNDIG1, APRT,
KCNB1, NCOR2, DPY19L2P1, OTOP2, SHISAL2B, KCNK2, ADSS1, TVP23C-CDRT4, NEK3, KIF3A, EFS, PRR35, ALPL, PCDHB15, TBX1, ANKRD11, DCTN2, ULBP3, SLC6A18, PCDH17, MCEMP1, GMCL1, GRIA2, TOX2, GRK3,
AIRE, TWIST2, DMRT1, GNA12, FSD1, FUT1, RPL3, MAP9, CAD, B3GALT4, TSPYL5, CHST2, PPP1R27, BAALC, GRIN2D, ZNF121, OTX1, GPATCH2L, HPCA, SMYD3, TNFRSF19, PIEZO2, PSMB8, ZNF679, TPO,
NRG3, FAM90A24, ASPSCR1, ACAN, CSMD1, PRKCB, BIRC7, MAGI2, RP1L1, DUSP14, TCF15, DLEU7, MAG, RASGEF1A, SLC9A3, UBE2QL1, GGT1, PRSS50, ADGRA1, POLR2M, FLT4, ATG9B, SUSD5, CNTNAP5, PREX2,
ANGEL2, C1QTNF5, SLC12A9, SCTR, PCDHGC3, HOXC10, SDK1, LIME1, NR3C1, GRIK5, WDR73, BNIP3, HMGCLL1, DHX58, TMEM196, HMX2, CLIP4, SLC6A15, TEKT2, ZC3H14, PCSK2, LRRC4, GLI2, BARHL2, APC2,
NCAN, DTX1, FFAR1, HS3ST4, AXDND1, SRPK2, FOXH1, HRH2, PTGR3, GNAS, ETNK1, ARC, IRGC, AP3B2, CBY3, HOXB6, PAMR1, BRDT, LRFN5, HAPLN3, ZC3H3, DYNLRB1, HOXC4, TFAP2A, BCL11A,
ITGA4, SLC25A33, VGF, TENM4, NTRK1, SPEG, CDCA3, STMN2, ALDH3B2, SDC2, BRSK1, FBN1, FKBPL, DOK3, ZNF512B, KCNQ5, ATG5, PCDHA3, DDX21, ANXA3, HSPA2, ADAM33, LRP5, SLIT3, CCDC74B,
EOMES, ASPNAT, PCOLCE, GALNT17, FOXF1, PLEKHA4, BCL3, EEF1A2, REC114, ECRG4, DDAH2, CD40, MMP21, KRT7, RECQL5, ANKRD24, ATRAID, KCNA5, PCDHA4, PTX3, RIPPLY3, FGF21, FOXI1, COL9A2, DLG4,
KRABD5, ISLR2, PGAP6, SND1, EDNRA, HGFAC, FTL, HOXC13, ECE2, STK24, PAX9, EML2, DGKI, RFLNA, CHST10, GRM4, HFE, GRID2IP, CASR, CBLN1, RPTOR, RWDD2B, GNG13, WDR46, PCDHA10,
ZBTB46, SALL3, NDRG4, KCNG1, MEGF6, FLT1, SIX6, PTPRF, TRIM61, DMRTB1, SLC13A5, CLVS2, LAMTOR5, USP5, GRIN3B, FCHO1, CHKB, MYO9A, SOCS3, LRCH1, THBS4, CUX2, NECAP2, HS3ST3A1, FABP5P3,
TNFSF11, PCDH9, TSSC4, SHANK3, MMP16, LAYN, HOXB7, LARP4, CACNA1G, LTBP2, TMEM63C, SCN4A, GFRA2, PNMA8A, PAX5, SPATA13, PYM1, PCDHA7, ADAMTS16, GIPR, MAST1, AKR7A2, TUB, ISG20L2, KCNB2,
SOX17, BRD9, ZCCHC14, CARTPT, JAKMIP3, LHB, TBC1D5, ALDH7A1, PPP2R2B, ADAP1, MUC6, PTPRT, ZKSCAN1, ZFP41, ADGRA2, EIF4E2, CD4, LY6G5C, PRDM16, CHADL, SORL1, ESPN, NKX2-8, RBFOX3, GHSR,
BSX, IRAK3, FAM90A1, RASA3, ESPNL, WHR1, CELSR3, PARD6G, SLC12A5, LDLR, ALPG, ZBTB22, KCNK3, GABRA5, F7, RALYL, PTPRN, KIRREL2, CBS, KRT27, C1QL2, TEX29, PPFIA2, HDAC11, DHCR24,
KIAA1217, DMRT3, TENT4A, KIZ, PLEKHH3, TMC8, DMRTC2, SLFN13, SLC12A7, DEFB124, SLC6A1, UNC80, ATP6V0D1, ADHFE1, HTR1A, FAM170B, ATP10A, FGF3, LRRC71, FOXG1, GRM5, PCDHGA2, WNT7A, LVRN, SFMBT2,
ARHGEF25, PTPN5, ANK1, ADAMTS10, SKOR1, ZSWIM2, MEGF11, HOXC5, MSC, NARF, SEC23B, MLLT6, CD46, SFRP2, IGF2, FAM110A, CGB3, SLC5A7, CRISPLD1, BCL6, ART1, MDFI, DOCK1, GSTM4, IGLON5,
PRR16, FGF6, GATA3, SOX21, GMCL2, VAX1, SSTR2, NOXO1, NECAB1, GABBR1, SHISA2, FBXO39, PDLIM2, SMPDL3A, HAND2, LBX1, HTR5A, PHF21B, CNTN2, AJAP1, CCP110, ANKRD33B, HOXC12, SLC41A3, PDPN,
NMRK2, AP3D1, FBRSL1, PCGF3, PDX1, CALN1, FAM90A19, BLCAP, HYDIN, VWC2, GON4L, RTKN, PFKFB2, NUP58, MCPH1, LTBP3, CPXM2, WIF1, MORN1, TFPI2, RAI1, CBLN2, STK32C, PLCH2, PAK1IP1,
CHRD, EPHA8, LINC02210-CRHR1, GPR26, ARHGEF10, CLK1, PAFAH1B1, SYT2, PDZRN4, CBLN4, GATA4, KCTD11, IQCE, CBY2, SLC6A11, GGT3P, CFAP74, ZIK1, ZNF574, USP42, CD14, GALNS, SPHK1, EIF4A1, BRINP2,
DENND2D, SIRAL2, GTF2H3, GAA, CLSTN2, CARNS1, C1QL3, PODN, WDR59, PHOX2B, TMEM132D, HSBP1, MDGA2, RADIL, AARD, GFRA1, PRKAR1B, OBSCN, IRX4, CRYAA, DLX5, CPZ, CFAP90, NELL1, GRAMD2B,
ASCL4, GGTLC3, ARSG, C1QTNF1, TSSK2, CNIH3, RSPO4, TRIM42, CSMD3, POU3F3, EMILIN3, OLFML2B, ZFPL1, NOS1, ZBTB32, PDE11A, MOS, AJM1, LSP1, RASL10A, CHST11, CA5A, PTPRS, CDH4, ABCA3,
RGS20, DPYSL4, CLXN, CGB1, LMTK1, CDO1, ADRA2C, GRIN2C, CHST15, DLGAP2, CALHM1, MPPED2, ADCY1, FAM90A7, PRELID3B, PDK2, TK2, CTF1, TPCN2, FXYD6P3, FBXO24, CHAT, SYT6, GREB1L, ZNF790,
CANT1, RBP7, COL12A1, PYCARD, IRX1, ZMAT4, CCDC181, SLC35D3, FBLN2, SPON2, AHRR, ELOVL4, INSL3, PLPP4, NANOS2, PAX7, HCRT, IRX5, APBA2, ZFYVE28, SACM1L, MIB2, ST8SIA5, P4HB, USP44,
ARNT, TKTL2, MTUS2, SINHCAF, SGCE, ACTRT2, KCP, VAV3, MYL7, MINAR1, BSCL2, DEXI, CLP1, TMEM179, CRHR2, ADRA1A, S1PR4, SNTG1, THRA, CCT4, TUBGCP2, USH1G, SPSB4, TFAP2D, EDNRB,
NTNG2, ERC2, PNMA1, DYNC1I1, ABR, OPRM1, CCDC28B, WARS2, DYSF, PIK3CD, IQSEC1, VAPA, RPL39L, EFEMP1, UNC13A, KCNC2, TAFA1, KCNS2, MRPS30, PLPPR3, ADAMTS20, COL26A1, THBS2, PICK1, ZNF471,
TRPC4, PITPNM1, SLFN12L, GGTLC2, GAK, CHST1, SYCP2L, EFHD1, NACC1, FOXE1, GAS7, GLRB, MYF6, TBX20, PLCB1, NKX2-6, SERTM1, CNTN5, DUSP5, NR1D1, ULBP1, FAM90A9, MMP17, PIP5K1A, KCNA6,
FGF14, CCDC88B, PENK, SOX14, SPHKAP, SIRT6, KCTD17, PFDN6, NCAM2, PRTG, ZNF503, INA, GPC1, CELF4, TRIL, TMEM151B, ARL6IP5, GARIN5B, FAM90A10, IPO7, TMEM240, FZD8, ZNF667, RRP12, LHX3,
TBX5, ONECUT2, PCNX3, HOXC9, NEDD1, ATCAY, GRID2, CEP20, RAB23, SNRPC, TMEM175, LUZP2, AGFG1, ADGRB1, CA10, SRRT, CGB5, BCAT1, TAPBP, DBX2, ATG16L1, CFAP46, CYP7B1, CCK, TRIP6,
IHO1, FOXI2, GAB1, ESR1, MYH7, IKZF1, NEK2, LHX8, NXPH2, VHL, SLURP1, TRABD, CHRNA4, ACTL6B, ITGA2B, FASTKD4, RGL2, PLD5, FLT3, GDF6, PTPN6, AKR7A3, TNFRSF8, COX8C, CHST8,
SST, SCRT2, WTIP, NME2, NMB, CTNND2, KCNQ2, NT5C1A, RELL2, PRDM8, CACNG7, GRIK1, KCNIP1, GALR1, PLEKHG3, HCN1, NR2C2AP, A4GALT, SHISA3, PARD6B, DPYSL5, MAP1B, B3GAT1, FAAP20, PCDHGB1,
BEND4, LRRC2, PTCHD3, ELAVL4, CXCL1, CLDN7, SLITRK5, POU4F2, ADCY8, CD7, CHL1, DPP6, ZNF648, FNDC11, LMTK3, PRF1, GNG3, PTX4, FOXD3, SLC49A3, CYS1, MEIS3P2, MYOZ3, TVP23C, CSGALNACT1,
PDE6G, HSD17B4, EPHA10, MYZAP, HEY2, HLX, LRRCC1, AMPH, LHX5, CIDEA, SYNGR1, MSX1, DERL1, COL9A1, DERA, DNA2, WNT2, MEN1, LRAT, NLRP4, PKP3, AQP5, OSR2, SLC35F3, TNXB,
PCDHGA4, PCDHGA7, PIK3R5, ZAP70, TAFA4, FAM162B, OPRK1, SLC6A3, ADRB3, ZDHHC22, KCNH1, TCEA2, EVL, SIM2, OSMR, CRELD1, NIPSNAP1, DPY19L2P2, CST6, LUC7L3, PCDHGA6, NNAT, KCTD8, FAM53A, NCAM1,
TMEM132E, TAFA5, GREB1, LRRC7, MEIS2, PC, SIM1, DYDC2, MYO19, NELL2, MEIS3P1, PROKR2, MMD2, TFAP2B, ZNF722, CD81, PTK6, CAPG, RSPO3, RELA, THBD, PCDHGB5, WDR86, PRRT1, OBSL1,
DNAJB1, MAD2L2, GPT2, ARL10, SCARF2, KPNA1, KCNAB1, GRM1, TRAPPC5, MTFMT, GPR83, RB1, NME2P1, PLAC9, SPO11, MGAT3, DKK2, EIPR1, OCEL1, CAND2, UNC5A, GABRG3, UROS, SMAD2, RAB40C,
IFT140, GABRB3, RASAL1, AMER2

Gene set: PMC5355058-oncotarget-08-12820-s003.xlsx-DM Genes Network analysis-N1xADE DMPK
Study: PMC5355058
